Organism: Aspergillus nidulans FGSC A4
Source: Gene Ontology annotations
Aspect: biological process
Evidence codes: IEA electronic annotation

Genes annotated directly (1):
- ANIA_09467 (protein phosphatase 2A regulatory subunit RTS1): involved in, IEA

GO term: mitotic spindle orientation checkpoint signaling
A signaling process that monitors and signals errors in the placement or orientation of the spindle in the cell. This delays the completion of anaphase until errors are corrected.
Identifier: GO:0031578
Synonyms: mitotic cell cycle spindle orientation checkpoint; mitotic spindle orientation checkpoint; signal transduction involved in mitotic cell cycle spindle orientation checkpoint; SOC; spindle position checkpoint; SPOC
Parent terms: is a negative regulation of exit from mitosis; is a mitotic spindle checkpoint signaling
